# Hexanoyl-CoA

Organism: Homo sapiens
Source: Harmonizome dataset MW Enzyme Metabolite Associations
Set type: metabolite
Association: protein-metabolite associations from low-throughput or high-throughput metabolomics studies
Measurement: association by data aggregation

A medium-chain fatty acyl-CoA having hexanoyl as the S-acyl group. (Chemical Entities of Biological Interest Ontology, CHEBI_27540)

Genes (9):
- ACADS (acyl-CoA dehydrogenase short chain)
- ACAA1 (acetyl-CoA acyltransferase 1)
- ACADL (acyl-CoA dehydrogenase long chain)
- ACOX3 (acyl-CoA oxidase 3, pristanoyl)
- ACAA2 (acetyl-CoA acyltransferase 2)
- MECR (mitochondrial trans-2-enoyl-CoA reductase)
- HADHB (hydroxyacyl-CoA dehydrogenase trifunctional multienzyme complex subunit beta)
- ACADSB (acyl-CoA dehydrogenase short/branched chain)
- ACADM (acyl-CoA dehydrogenase medium chain)

Link: https://www.kegg.jp/entry/C05270
